Organism: Homo sapiens
Source: miEAA, miRPathDB GO Biological process mature

microRNAs (37):
hsa-miR-451a, hsa-miR-29a-3p, hsa-miR-107, hsa-miR-153-3p, hsa-miR-15b-5p, hsa-miR-126-3p, hsa-miR-424-5p, hsa-miR-128-1-5p, hsa-miR-203a-3p, hsa-miR-6825-5p, hsa-miR-625-3p, hsa-miR-6818-5p, hsa-miR-200c-3p, hsa-miR-29c-3p, hsa-miR-335-5p, hsa-miR-4700-5p, hsa-miR-212-3p, hsa-miR-4428, hsa-miR-200a-3p, hsa-miR-195-5p, hsa-miR-29b-3p, hsa-miR-152-3p, hsa-miR-199a-5p, hsa-miR-574-3p, hsa-miR-19a-3p,
hsa-miR-182-5p, hsa-miR-21-5p, hsa-miR-101-3p, hsa-miR-9-5p, hsa-miR-6826-5p, hsa-miR-497-5p, hsa-miR-96-5p, hsa-miR-744-5p, hsa-miR-206, hsa-miR-138-5p, hsa-miR-491-5p, hsa-miR-219a-5p

microRNA set: cell-cell signaling
